Anti-islet antigen-2 antibody positivity
Homo sapiens, Human Phenotype Ontology gene annotations

The presence of autoantibodies (immunoglobulins) in the serum that react against tyrosine phosphatase IA-2.

Identifier: HP:0034063
Synonyms: Anti-IA2 antibody positivity; Anti-IA2A; ICA512
Parent terms: is a Autoimmune antibody positivity

Genes with this phenotype in their diseases (1):
- FCGR2C (Fc gamma receptor IIc (gene/pseudogene)): Immune thrombocytopenia (ORPHA:3002, frequent)

Genes in whose patients this phenotype was looked for and not seen (4):
- CD274 (CD274 molecule): infantile onset multisystem autoimmune disease 5 (OMIM:621235, 0/2)
- PDCD1 (programmed cell death 1): autoimmune disease with susceptibility to mycobacterium tuberculosis (OMIM:621004, 0/1)
- DNAJC3 (DnaJ heat shock protein family (Hsp40) member C3): juvenile-onset diabetes mellitus-central and peripheral neurodegeneration syndrome (OMIM:616192, 0/5)
- DUT (deoxyuridine triphosphatase): bone marrow failure and diabetes mellitus syndrome (OMIM:620044, 0/2)
